Organism: Rattus norvegicus
Source: Rat Genome Database Pathway Ontology annotations
Evidence codes: ISO sequence orthology

Genes annotated directly: ISO from SMPDB (4):
Ace, Agt, Agtr1a, Ren

Pathway: olmesartan pharmacodynamics pathway
The pathway of olmesartan-target interaction and of the biochemical or physiological responses to drug. The drug is an antagonist of the angiotensin II receptor type 1. Genetic variations can cause differences in the response of the organism to the drug.
Identifier: PW:0001909
Parent terms: is a olmesartan drug pathway
